Gene group: Rab guanine nucleotide exchange factors - vps9 domain (RABGEF-VSP9)
Species: Drosophila melanogaster
Database: FlyBase gene groups
Identifier: FBgg0000344
Parent terms: subgroup of Rab guanine nucleotide exchange factors (RABGEF)

Members (4):
- spri (sprint)
- Rabex-5 (Rabaptin-5-associated exchange factor for Rab5)
- Als2 (Amyotrophic lateral sclerosis 2)
- Gapvd1 (GTPase activating protein and VPS9 domains 1)
